Foxa2 (forkhead box A2)
Mus musculus, DoRothEA

Confidence scale: A (highest, curated) to E (lowest, predicted from motifs or co-expression)

Confidence B, negative mode of regulation (1):
Cftr

Confidence B, positive mode of regulation (9):
- Apoa1 (apolipoprotein A-I)
- Cdh1 (cadherin 1)
- Cyp7a1 (cytochrome P450, family 7, subfamily a, polypeptide 1)
- G6pc1 (glucose-6-phosphatase catalytic subunit 1)
- Muc4 (mucin 4)
- Pdx1 (pancreatic and duodenal homeobox 1)
- Tcf7l2 (transcription factor 7 like 2, T cell specific, HMG box)
- Ttr (transthyretin)
- Wwc1 (WW, C2 and coiled-coil domain containing 1)
